ChIP_SALL4_18804426
Homo sapiens, Harmonizome dataset ESCAPE Omics Signatures of Genes and Proteins for Stem Cells

Study: PMID:18804426
Set type: PubMedID
Association: gene-PubMedID associations by PubMedID of publication reporting gene signature
Measurement: association by data aggregation

Genes (946):
FUNDC1, TIMP4, COX4I1, WSB2, LRPAP1, STMN2, MC5R, RPL23, SPRY1, GRSF1, BDNF, IRGM, ZCCHC14, ZC3HAV1, ADIPOR2, ARPP21, SAPCD1, FLCN, LRRC42, AGFG1, NUDT19, ANP32A, DDAH1, G2E3, OGT,
FCHSD2, DAG1, SHISA3, MOB4, GABRB3, TAGLN3, NRIP1, WIPI2, SP3, RALGPS2, SMAD7, ZFP64, CXCR4, VEGFB, ID2, SSBP3, MORF4L1, CPD, KIF13A, HMGXB4, YEATS2, SRC, IGF2BP2, MYCN, BIRC3,
SLC6A15, HS2ST1, PRMT8, ACOT7, GAD2, EDN1, ADRM1, ELK4, HS6ST1, TBL1XR1, RAPGEF1, TNFAIP8, TLNRD1, SLCO5A1, HEY1, PRKCB, PCYT1B, SINHCAF, IL6ST, CNNM3, SDC4, PDCD7, ZNF219, CYSLTR1, LPP,
ALPL, NREP, UHRF1, ZBTB38, GRM4, ERO1B, C9orf152, ANXA11, KCNA7, LNPEP, CHRNA4, CIDEA, GLUD1, SLC12A6, TIMD4, VEGFC, MAPK6, TFAP2C, BRWD1, PTPRA, CBLN1, PTBP1, CFP, SFXN1, TCEA1,
HLF, FIGNL1, PRR13, CDH1, DNAJA2, FGF1, EPC1, SLC7A7, KLF11, ASNS, GJB3, MIA2, ZEB2, MXI1, ITPK1, MSANTD3, ANK2, FOXC1, LY6E, SULF2, HROB, PSIP1, HTATSF1, PRKCQ, SCGB3A1,
DEFB1, EIF1AX, ZCCHC7, SEC62, PDE3B, DONSON, PURA, NQO1, UBE2F, MRPS17, SRXN1, KLF2, RCOR1, AKAP12, SLCO4C1, CXXC5, COX20, METTL9, PAMR1, RTN1, IST1, SRSF6, HMG20A, UBE2J1, NKX2-1,
DPM1, NFIB, CPSF4L, WWC2, STRIP2, ANK3, UPP1, RGS10, ZNF326, PKN1, ZC3H7A, POM121, OVOL2, FFAR4, SEC24B, DTNB, ANKRD10, B4GALT5, RFXAP, ATP13A2, LEFTY1, RAP1GDS1, ARSA, ITSN2, GSE1,
RADIL, SLC17A9, ABHD5, TMEM37, SLC5A11, GOT1L1, COLGALT2, FRYL, PKN2, CCKAR, CDC42BPB, TMEM158, NOTCH2, FASN, FRAT2, CXXC4, PNRC2, KLF16, PPP1R15B, MARK1, SETD5, PARD6B, PLIN3, NBR1, EIF3B,
VWA2, CPSF7, RPS19, XRN2, CST3, DENND2C, HOXD9, ZFP57, TMEM64, GRIK5, TRIM28, NRSN1, CHD9, PTCH2, SH3BP4, BCAR3, IGDCC3, KCNC1, KCNH2, PKM, UBC, REV3L, IL17RA, ETV4, SLC38A2,
CCDC38, PRSS30P, THBS2, GNB5, TFE3, SH2B3, STRAP, TSPAN15, PGGHG, UTP14C, C22orf15, KLHL15, WASL, STAT4, PHLDB1, HTR7, EYA1, LPCAT4, CUTC, TOP2B, EPHA4, CORO1C, HNRNPL, INA, SIK2,
RFX4, CITED2, GRIA3, HDAC9, RIGI, CACNB4, ABHD17C, ATCAY, RHOF, BACH2, ATP10D, GJA1, UHRF2, CBFB, UBE2D1, EIF5A2, RCN1, ZFAND1, MSX1, KHDRBS1, RANBP9, MTF2, USP9X, ARHGEF4, MAPK8,
ZC3H14, GCLM, FOXD2, HNRNPAB, H2BC17, NFATC3, REEP3, POU2F1, ANKLE2, SP9, MOG, CLTC, FSCN1, SFTPD, IGDCC4, NUDT4, BMP2K, LY75, IER5L, SALL4, PARVB, ACBD3, FGF13, NPTX2, TOPORS,
PCBP4, SCAF11, SESN2, MB21D2, HSD17B14, CACNA2D1, PTP4A1, MCAM, TNS2, ZNF706, HOXA13, SPP1, SALL2, PLLP, SLC7A3, TCF3, SEC14L1, S100A10, SALL1, FGFBP1, ASPSCR1, CNN3, UBE2H, NR0B1, MORC1,
TTC34, ELOVL6, FGF19, CCNE2, ADRB3, PLCG1, TDH, BTBD3, FGD4, LYSMD3, SSR1, NOCT, KDELR2, THAP2, UNC5B, HDGFL3, TMEM229A, MGAT4C, BCAT2, BCAT1, ACYP1, RAP1B, UBE2O, SPIC, CPEB2,
ZSCAN10, MAVS, FBXW4, GTF2I, CORT, RNF126, SATB1, PPP3CB, DOCK8, CNNM1, CEP135, BRCA1, FBLIM1, PDGFC, SASH1, WHRN, ARNT, NKX6-2, FRS2, TNPO1, SIRPA, DDX51, NELL2, SPRED2, SLC23A2,
DPPA4, SLC12A7, ENPP3, CARNMT1, STAG1, MOV10, BMF, HOMER2, MME, CASP3, PTGR3, RTN3, L3MBTL2, C14orf39, DHRS3, GBX2, FBXO6, CLOCK, ENDOD1, JAM2, PDZRN3, HES3, ZSWIM5, NRXN2, NOLC1,
GORASP2, DNMT3B, MYRIP, TMEM65, CRMP1, EIF2AK3, KCTD12, PHC1, SYNJ2, MAP6D1, EIF4A2, SRPK1, LURAP1L, CAMK2B, ZNF585A, RGS7BP, USP13, WNT4, GNL3L, YAF2, PARP14, MSH4, ANLN, SLC27A2, BHLHE40,
KCNQ2, CDC42EP5, COMMD3, PDE8A, HK2, TBC1D13, SCHIP1, LYPLA1, CSRNP3, ANGPT1, AGK, SLC12A8, PARP12, SKAP2, EPOP, H3C10, NUFIP2, TLE1, WDR5, RASIP1, HTRA1, NPTXR, DMTF1, TATDN2, PLEKHG5,
OLFM1, CD24, RSPO4, PDK1, RET, KCNB1, PGAP6, PWWP2B, LPAR6, LPAR4, AP3S1, PTGES3, TSPAN9, BNIP3L, COL4A1, RGMA, IRX2, HLTF, ADH7, CDK5R1, POU5F1, FAM234B, NEUROD1, VIT, BRD1,
LRRIQ4, FAM81A, NDUFA13, MTSS1, EZH2, RNF38, N4BP2, DPPA5, GLRA2, SMS, STK38, EPB41L1, RDX, FOXE1, PCM1, RAN, LRRC2, PLEKHB1, SYPL2, MYBL2, GPRC5A, FOXD1, YRDC, HACE1, TUBB2B,
TMPRSS11D, RHOBTB3, ENO1, ADO, KLK13, RPL28, PLCG2, UBE3A, LIN28B, SLC46A3, LMX1B, BAZ2B, ZBTB14, C1GALT1, SPRED1, FBXL14, POLR1F, ELAVL2, VAT1, PLA2G10, ERAS, AHCTF1, ZNF182, SPSB2, TP53,
KIT, PNPLA3, RIF1, SLC31A2, RBBP7, DGKB, DKK1, PCNX1, FAM168A, ZNF184, AXIN2, MOAP1, F2RL1, TLN1, TMEM35A, YWHAQ, ZCRB1, ZMYND8, LAP3, SPIRE2, MRPL45, LDHB, CCT7, PRKCI, KCNA3,
MNAT1, ZNF398, NUDT3, LMO4, TXNDC5, KAT7, CMAS, PAWR, STMN1, VTA1, USP44, USP29, ASTN1, PPA2, ZWINT, POLR3E, PDE1A, FOXN2, EIF4ENIF1, MEX3C, CCDC71L, CDC42EP1, HMOX1, MOBP, ENOPH1,
GALNT11, GCNT2, ST8SIA1, ELK1, LRRTM3, CREB3L1, TRH, HADH, IGFBP2, MAP4K5, IGFBP3, SCGN, UTF1, CADM1, NKAIN4, SLC2A13, SHE, RYBP, RHEB, SOX2, GSX1, BASP1, DDX20, MBTPS2, DSE,
TOB1, DDIT4L, RABGEF1, MYF5, EMB, PLPP3, HIVEP2, FOXD3, H3C11, SMARCD1, ZBTB18, RBM14, TBX4, EXT1, RAB38, MAP4K4, NECTIN1, NDC1, JADE2, SACS, CALU, SPRY2, CD38, AEBP2, EIF5,
IRF2BPL, ARID5B, BTN2A2, GSTA4, LACC1, CD200R1, LIPH, TRIM25, NKAIN3, FGF9, CLDN4, E2F1, DEK, TRIM8, TDRD3, SOX11, LYRM1, GOLPH3, NAIF1, RGS16, ZFP42, UBB, TMEM117, SNX13, NFKBIA,
CFAP100, STK35, RHBDD2, MREG, PLBD2, PRKG1, MCL1, FRMD4B, CREBL2, UBALD2, SH2D4B, HMGCR, TMEM201, SULF1, CTDP1, FBXL3, IFNGR2, MECR, NQO2, SLC44A1, CALCA, CA3, SLC20A1, CBX7, SLC39A14,
MTCL3, DDX3X, GPC4, RAI14, SYNCRIP, LRRN2, PDSS1, COPG1, LEMD2, FAM162A, DLL1, HOXB13, MTFR1, HMGB3, ATXN2, ASXL1, GPR19, PDLIM1, SERBP1, PKD2, MACO1, SMARCA2, NODAL, DIAPH1, RHOB,
KIFC3, TCEA3, ENDOG, SLC66A2, PDE4A, TTC39B, HHIP, NEO1, KCNMB2, ZNF428, SLC6A7, SALL3, RNASEH2B, FOXE3, ZFP36L2, LPGAT1, PAX6, ETV5, MACIR, PTCH1, SLC5A1, PM20D2, B3GNT7, CACNB2, PDIK1L,
TCERG1L, SLC44A3, MLLT6, KIF2A, KDM2B, ZSWIM3, FYRD1, SNURF, SH3KBP1, STK38L, HEXB, SLC25A36, TNRC18, GJC1, CEBPB, TMEM168, RLIM, DUSP4, TRIM44, GSX2, RBPMS, GNPNAT1, SCCPDH, UBE2E3, PRDM1,
RSPO1, BMPER, ECT2, MSH6, PHTF2, RNF125, VIM, REEP1, SFRP1, PRSS12, TBC1D9, ACP6, HCK, LATS2, CCN1, PCBD2, SEZ6, KLF9, IGF2BP3, TRIM39, NID2, RELB, FGFR2, SMG1, ARID3A,
BCAR1, YLPM1, DPYS, RBPJ, ENPP2, CLRN1, ARHGEF18, EPHX2, FZD10, DHX32, ITGB1, IHH, TXLNG, SPTBN1, ADGRA2, DMTN, KLF5, HES1, TCF15, GALNT1, CRTAP, FEM1B, RAX, CDC42SE1, IRAG2,
ABT1, FADS2, FGF4, BRD4, WEE1, ZFP36L1, PPM1L, TOX4, SESN3, YTHDF2, RIOX1, TBXAS1, OTUD7B, REV1, CASQ2, LDB1, ATXN2L, AMOTL2, HIVEP3, TESC, BMP4, CDH13, ATG13, CMKLR2, ACVR2A,
DYRK3, KLF15, A2M, DPPA3, POU2F3, ATP2A2, NPEPPS, ZNF704, HS6ST2, ZBTB33, KIF26B, EPHB4, MAP2K4, MAP10, DIDO1, RAB4A, SLC25A40, SOX4, YWHAG, SLC16A6, LAMA1, CDKN2A, DUSP6, ROR1, SHISA2,
SLC19A3, UCK2, PDGFA, SATB2, COBL, FN1, TMEM131L, FBXO15, NKX2-8, DRAM2, RPS8, SORBS1, SOX12, GRHL3, TP53BP1, GDF3, HMGN5, WHAMM, ISLR2, PPP1R9A, DNAAF3, HSD17B11, CUL1, POU4F1, SETX,
ZFHX3, PORCN, SAMM50, UBL3, TPD52, PDPN, PTPN12, PPP2R2D, TBC1D12, PRPS1, LEFTY2, ERBIN, CD180, ARMCX1, CSDE1, CCN4, PLA2G7, GPR150, MYBL1, FGFR1OP2, G6PC2, MAX, DMRTA2, CCDC3, LAMC1,
AGTRAP, TANC1, NFE2L2, HNRNPD, MAFA, VPS26C, HOXC12, PEF1, JARID2, PDLIM5, WRNIP1, NSMAF, ANKRD34B, CDH6, ANKRD6, UBE3C, RHOU, RNF145, VDAC1, UIMC1, IFITM3, CLMB, SLC6A6, DEDD, UBE2K,
HMCES, IFFO2, FUBP1, SOCS2, ZNF143, PIPOX, SEMA6A, TCL1A, ZFAND5, PARD3, GRIN2D, JAKMIP1, NXPH3, CCN2, SNRNP70, KIF18A, MAP7, PMPCB, TRIM36, RERG, GNA13
